# predisposition

Organism: Homo sapiens
Source: Harmonizome dataset GeneRIF Biological Term Annotations
Set type: biological term
Association: gene-biological term associations from literature-supported statements describing functions of genes
Measurement: association by literature curation

Genes (488):
CFB, FANCM, XBP1, SLC6A2, AIP, MT-ND1, DOK1, PTGIS, SREBF1, MLH1, RAD51C, SOD2, APEX1, REL, SLC45A2, CD69, PRSS16, AR, ENTPD1, GNB3, PRSS1, CD209, SLC6A4, HSD17B2, GABRA6,
NFKBIL1, FGFR4, WNT2, SFTPB, STAT4, CAV1, NEUROG3, GJA4, MX1, CFH, MIR146A, KLF6, RHAG, IL2RB, CSF2, UIMC1, MBL2, CDK4, CDH1, NAT2, NFATC4, CYP1A1, IGF2, NFKB1, TP53AIP1,
TFPI2, NR3C1, IL2RA, NRG1, ADIPOR1, CEP20, APOA5, FECH, IL21, ACE2, ESR2, HTR1A, TREM1, PDE11A, IGF1R, ATG16L1, EFHC1, AREG, TLR4, CLEC4M, C4B, BTNL2, DEFA3, RANBP2, F5,
CCL2, AIRE, NR1H2, WFS1, DRD1, TAB2, MEFV, PON2, MSMB, HOXA1, MC4R, PECAM1, FAS, SMARCA4, PDE4D, CD14, GLO1, GAD1, HLA-A, CARD9, PDGFRB, THBD, HTR2C, IFNG, PKM,
ESR1, ACACA, TOPBP1, POLI, ARL11, ADA, ST6GALNAC2, CAT, WT1, IL12RB1, PMS2, GHSR, NCK2, FABP2, CYP2D6, CBLB, HTR4, STAT3, FGFR2, IL4, LAMA1, STAT1, IL1RN, WNK1, MIR196A2,
RAD51, FN1, CNR1, C1QA, MEN1, SELPLG, EPHX1, GATA2, RNF146, RINT1, RSPO1, IQGAP1, AGT, MATN1, TNFRSF1A, KCNJ11, SFTPD, CASP8, FCGR2B, ENG, PER3, HRAS, AGTR1, DHCR7, LPA,
XRCC1, RUNX1, EDNRB, AHRR, UGT1A1, BUB1B, DAOA, CTLA4, GCK, MC1R, TNNT2, DMD, TCF7L2, GRIN2A, DCLRE1C, PICALM, TP53, PAFAH1B1, MPZL1, MUTYH, TLR2, BRIP1, IRF6, TBC1D1, IL7R,
PARK7, PRKDC, TLR9, POU6F2, NPPA, SDHA, PGR, SCGB3A2, LIPC, VEGFA, MTNR1B, TLR3, LDLR, ACE, TNFRSF6B, ESCO1, CRP, MYC, MTHFR, SLC12A3, OCA2, CBL, IL10, GSTT1, CCND1,
RAD52, HTR1B, ICAM1, LAG3, MLH3, FTO, SDHB, HFE, ALK, MIF, EPAS1, MSH6, ITGB2, RYR2, CALY, HLA-B, PADI4, BTG1, NLRP1, GABRA4, IL15, BGN, TNFSF15, ADRA2B, G6PD,
FLT1, ADIPOQ, HTR3A, PAX4, RGS4, HLA-DRB4, CNR2, ABCB1, CXCL1, SELE, EYA4, CCR2, PALB2, FZD3, IL18RAP, MUC16, RAD51B, NEWENTRY, CD226, TYMS, CCL3, LIPE, SNCA, PTGER4, CYP19A1,
NOD2, GNAS, NDUFA13, XRCC2, WNK4, BCL2A1, TPH1, ADD1, ADAMTS5, NRAS, MYO9B, ADRB3, CDKN2A, VDR, CD4, NLRP3, UCP2, HLA-DRB1, MYOC, GEN1, SDHAF3, CFLAR, TLR8, ADIPOR2, EGF,
CCL5, LEPR, MMP3, COL1A1, ADAMTS14, MAOA, ACSM3, RGS2, CYP1A2, CASR, PHF6, PTEN, EGFR, CFTR, NT5E, ATM, KIR2DS5, TMEM39A, MIR125A, PPM1D, IL23R, MMP2, TLR7, TNF, MTHFD1,
IGFBP3, GABRB3, SV2A, BRAF, NOS3, CALR, MTNR1A, RNASEL, CFC1, ECHDC1, LOXL1, OAS2, TLX1, PLIN4, IL6, NF1, HOXB1, SDHC, C1QB, MDM2, C1QC, MMP9, C1GALT1, ADM, ADRA2A,
SERPINB4, NPY, VSX1, HIF1A, CYP27B1, IL2, DPP4, ENPP1, UCN, DICER1, FKBP5, BCL2, DIO2, MEP1A, HLA-G, KIR2DS2, NRXN1, LTA, CDSN, DAPK1, APOC1, PTGS2, POLE, MVP, TNFRSF10A,
CHRNA3, PKHD1, GNAQ, DHFR, CCL1, ERAP1, KLK4, CXCL8, HLA-DPB1, APP, PDE8B, CYBA, SUMO4, CLOCK, FH, BMPR1B, CCNE1, IGFBP4, PNPLA3, KCNE1, FMN1, BAP1, FXN, NPSR1, NAALAD2,
SMARCB1, DAZ1, MSH2, PROC, IFNA17, IGF1, PON1, IRF5, HLA-DQB1, CD3G, PDYN, BRCA2, PLCE1, SLC11A1, MICA, IL1B, CCKBR, CD46, IL18, NFE2, CASP9, ABCB11, TGFB1, DRD2, SQSTM1,
GCLM, IL12B, CABLES1, RET, DGUOK, CYP2R1, SMAD7, IFNL3, IFNGR1, SLCO1B1, SLC7A1, RELN, TRBV20-1, TNFRSF14, LEP, BDNF, XRCC3, IRS1, NQO1, APOE, CHEK2, NAT1, PPARD, GAB1, WWC1,
CCN1, JAK2, VCAM1, TUFT1, CYP11B1, C4A, GSTP1, CHI3L1, ELAC2, DEFA1, SDHD, CHRNA5, ST18, PTPN22, MGMT, ABCB4, GALNT3, GRM3, CXCR1, LRRK2, ABRAXAS1, MBD2, CETP, HNF4A, FGB,
NBN, CUBN, CASP5, RAD54L, IGF2BP2, FLT3, PPARG, MST1, NEBL, OPTN, CR1, BSN, KIR3DS1, CYP11B2, ITGB3, GJA5, TNFSF13B, GSTM1, COMT, CCR5, SRGAP1, RETN, LPL, FCGR2A, ALS2,
PCDH11X, COL15A1, PRDM1, CDK2, FASLG, CEBPA, NPAT, HTR2A, CXCR2, NOS2, F7, BRCA1, VHL
